# adult cystic nephroma

Organism: Rattus norvegicus
Source: Rat Genome Database disease ontology annotations
Evidence codes: ISO sequence orthology

A nephroma that is characterized as a localized, well-circumscribed multilocular tumor lined by hobnail epithelium.

Genes annotated directly (1):
- Dicer1 (dicer 1 ribonuclease III): ISO from ClinVar PMID:17920623

Identifier: DOID:2673
Synonyms: benign cystic nephroma; cystic nephroma; multilocular cystic nephroma, mixed epithelial stromal tumour and renal epithelial stromal tumour
Parent terms: is a nephroma
